negative regulation of oxidative stress-induced neuron death
Homo sapiens, miEAA, miRPathDB GO Biological process mature

microRNAs (7):
hsa-miR-106a-5p, hsa-miR-181a-5p, hsa-miR-22-3p, hsa-miR-34a-5p, hsa-miR-6755-5p, hsa-miR-6826-5p, hsa-miR-875-5p
